ATF1-ATF4 transcription factor complex (GO:1990590)
Mus musculus, miEAA, GO Annotations indirect mature

microRNAs (8):
mmu-miR-34c-5p, mmu-miR-466f-3p, mmu-miR-466h-3p, mmu-miR-466q, mmu-miR-467f, mmu-miR-669c-3p, mmu-miR-709, mmu-miR-9-5p
